increased circulating erythropoietin level
Mus musculus, Mouse Genome Informatics, Mammalian Phenotype annotations of single-gene genotypes

greater blood concentration of a sialic acid-containing glycoprotein hormone that enhances erythropoiesis and participates in wound healing; it is formed in the kidney and liver and can be detected in plasma and urine

Identifier: MP:0011285
Synonyms: increased erythropoetin circulating level; increased erythropoietic hormone circulating level; increased haematopoietin circulating level; increased haemopoietin circulating level; increased hematopoietin circulating level; increased hemopoietin circulating level
Parent terms: is a abnormal circulating erythropoietin level; is a increased erythropoietin level; is a increased circulating hormone level

Genes whose perturbation gives this phenotype (8):
- Atp4a (ATPase, H+/K+ exchanging, gastric, alpha polypeptide): Atp4a<m1Btlr>/Atp4a<m1Btlr> PMID:21976678
- Prkab1 (protein kinase, AMP-activated, beta 1 non-catalytic subunit): Prkab1<tm1b(KOMP)Wtsi>/Prkab1<tm1b(KOMP)Wtsi> PMID:27666489
- Ank1 (ankyrin 1, erythroid): Ank1<M1Btlr>/Ank1<M1Btlr> PMID:23934996
- Kcne2 (potassium voltage-gated channel, Isk-related subfamily, gene 2): Kcne2<tm1a(EUCOMM)Wtsi>/Kcne2<tm1a(EUCOMM)Wtsi> PMID:25127743
- Edn2 (endothelin 2): Edn2<tm1Ywa>/Edn2<tm1Ywa> PMID:23676500
- Epas1 (endothelial PAS domain protein 1): Epas1<tm1.1Fsl>/Epas1<tm1.1Fsl> PMID:23640890
- Bpgm (2,3-bisphosphoglycerate mutase): Bpgm<m1Pgrs>/Bpgm<m1Pgrs> PMID:32966787
- Gt(ROSA)26Sor (gene trap ROSA 26, Philippe Soriano): Gt(ROSA)26Sor<tm2(H1/tetO-RNAi:Kdm1a)Arte>/Gt(ROSA)26Sor<+> PMID:22699452
